# autosomal recessive dyskeratosis congenita 6

Organism: Homo sapiens
Source: Rat Genome Database disease ontology annotations
Evidence codes: IAGP association of genotype and phenotype

A dyskeratosis congenita that has material basis in an autosomal recessive mutation of the PARN gene on chromosome 16p13.12.

Genes annotated directly (6):
- PKP2 (plakophilin 2): IAGP from ClinVar PMID:25741868
- JUP (junction plakoglobin): IAGP from ClinVar PMID:25741868
- LDB3 (LIM domain binding 3): IAGP from ClinVar PMID:25741868
- DTNA (dystrobrevin alpha): IAGP from OMIM; IAGP from ClinVar PMID:11238270; IAGP from ClinVar PMID:16199547; 7 more
- PARN (poly(A)-specific ribonuclease): IAGP from ClinVar; IAGP from OMIM; IAGP from ClinVar PMID:16199547; 8 more
- SCN5A (sodium voltage-gated channel alpha subunit 5): IAGP from ClinVar PMID:25741868

Identifier: DOID:0070024
Synonyms: DKCB6
Parent terms: is a Autosomal Recessive Dyskeratosis Congenita
